# MYF5

Organism: Homo sapiens
Source: miEAA, miRTarBase mature

microRNAs (2):
hsa-miR-10b-5p, hsa-miR-148b-3p
